Organism: Rattus norvegicus
Source: Gene Ontology annotations
Aspect: molecular function
Evidence codes: IEA electronic annotation; IMP mutant phenotype; ISO sequence orthology

Genes annotated directly (4):
- Atp11a (ATPase phospholipid transporting 11A): enables, IEA; ISO
- Atp11c (ATPase phospholipid transporting 11C): enables, ISO
- Atp8a1 (ATPase phospholipid transporting 8A1): enables, ISO
- Atp8b1 (ATPase phospholipid transporting 8B1): enables, IMP PMID:19027009

GO term: phosphatidylserine flippase activity
Catalysis of the movement of phosphatidylserine from the exoplasmic to the cytosolic leaflet of a membrane, using energy from the hydrolysis of ATP.
Identifier: GO:0140346
Synonyms: phosphatidylserine flippase activity (exoplasmic to cytosolic leaflet)
Parent terms: is a aminophospholipid flippase activity; is a glycerophospholipid flippase activity
